B4GALT5 (Homo sapiens): relations recorded in curated interaction databases

B4GALT5 interacts with ADGRG5 (BioGRID) [PMID 33961781]; ADIPOQ (BioGRID) [PMID 33961781]; ATG9A (BioGRID) [PMID 33961781]; AVP (IntAct/BioGRID) [PMID 28514442]; B3GNT7 (BioGRID) [PMID 33961781]; B4GALT6 (BioGRID) [PMID 33961781]; C16orf92 (BioGRID) [PMID 33961781]; CCL3 (BioGRID) [PMID 33961781]; CHST8 (BioGRID) [PMID 33961781]; CORT (BioGRID) [PMID 33961781]; CRP (IntAct/BioGRID) [PMID 28514442, 33961781]; CSF2 (BioGRID) [PMID 33961781]; CSTL1 (BioGRID) [PMID 33961781]; CTLA4 (BioGRID) [PMID 33961781]; EDDM3A (BioGRID) [PMID 33961781]; ELAVL1 (BioGRID) [PMID 19322201]; EPO (BioGRID) [PMID 33961781]; ERP27 (BioGRID) [PMID 33961781]; FAM234B (IntAct/BioGRID) [PMID 28514442]; FCGRT (IntAct/BioGRID) [PMID 28514442, 33961781]; GABRG2 (IntAct/BioGRID) [PMID 28514442]; GINM1 (IntAct/BioGRID) [PMID 26186194, 28514442]; HLA-DPA1 (IntAct/BioGRID) [PMID 26186194, 28514442, 33961781]; HLA-DQA1 (BioGRID) [PMID 33961781]; HNRNPH1 (BioGRID) [PMID 26760575].
B4GALT5 interacts with HS3ST1 (BioGRID) [PMID 33961781]; HSPA13 (IntAct/BioGRID) [PMID 28514442, 33961781]; IDS (BioGRID) [PMID 33961781]; IFNE (BioGRID) [PMID 33961781]; IGF2R (BioGRID) [PMID 33961781]; IL13RA2 (IntAct/BioGRID) [PMID 28514442]; IL20RB (IntAct/BioGRID) [PMID 26186194, 28514442, 33961781]; IL27RA (IntAct/BioGRID) [PMID 28514442, 33961781]; KERA (IntAct/BioGRID) [PMID 28514442]; LIPH (BioGRID) [PMID 26186194, 33961781]; MGAT4C (IntAct/BioGRID) [PMID 28514442, 33961781]; NAPA (BioGRID) [PMID 33961781]; NRSN1 (BioGRID) [PMID 33961781]; NXPH2 (BioGRID) [PMID 26186194, 33961781]; OMA1 (BioGRID) [PMID 33961781]; OPTC (BioGRID) [PMID 33961781]; PCDH20 (BioGRID) [PMID 33961781]; PGLYRP3 (BioGRID) [PMID 33961781]; PMCH (BioGRID) [PMID 33961781]; SH2D3C (IntAct/BioGRID) [PMID 31980649]; SLC39A9 (IntAct/BioGRID) [PMID 28514442, 33961781]; SYT12 (IntAct/BioGRID) [PMID 28514442, 33961781]; TGOLN2 (BioGRID) [PMID 35696571]; TMEM59 (BioGRID) [PMID 33961781]; TMPRSS13 (BioGRID) [PMID 33961781].
B4GALT5 interacts with TMX1 (BioGRID) [PMID 33961781]; TNF (IntAct/BioGRID) [PMID 26186194, 28514442, 33961781]; TPCN2 (IntAct/BioGRID) [PMID 28514442, 33961781]; TRIM25 (BioGRID) [PMID 29117863]; TRIM67 (BioGRID) [PMID 36215168]; VTI1A (BioGRID) [PMID 33961781].